mitochondrial electron transport, NADH to ubiquinone
Drosophila melanogaster, Gene Ontology annotations

The transfer of electrons from NADH to ubiquinone that occurs during oxidative phosphorylation.

Identifier: GO:0006120
Synonyms: oxidative phosphorylation, NADH to ubiquinone
Parent terms: is a aerobic electron transport chain; part of mitochondrial ATP synthesis coupled electron transport
Aspect: biological process
Evidence codes: IBA biological aspect of ancestor; IC inferred by curator; IDA direct assay; IEA electronic annotation; ISS sequence or structural similarity

Genes annotated directly (50):
- ND-B15 (NADH dehydrogenase (ubiquinone) B15 subunit): involved in, IC PMID:36622099; IDA PMID:36952377
- ND-ACP (NADH dehydrogenase (ubiquinone) acyl carrier protein): involved in, IC PMID:36622099; IDA PMID:36952377
- mt:ND5 (mitochondrial NADH-ubiquinone oxidoreductase chain 5): involved in, IC PMID:36622099; IDA PMID:36952377
- ND-MNLL (NADH dehydrogenase (ubiquinone) MNLL subunit): involved in, IC PMID:36622099; IDA PMID:36952377
- ND-24L (NADH dehydrogenase (ubiquinone) 24 kDa subunit-like): involved in, ISS; IBA; IEA
- ND-51 (NADH dehydrogenase (ubiquinone) 51 kDa subunit): involved in, IC PMID:36622099; IDA PMID:36952377; ISS; IBA; 1 more
- mt:ND2 (mitochondrial NADH-ubiquinone oxidoreductase chain 2): involved in, IC PMID:36622099; IDA PMID:36952377; IEA; IBA
- ND-19 (NADH dehydrogenase (ubiquinone) 19 kDa subunit): involved in, IC PMID:36622099; IDA PMID:36952377; IEA
- ND-39 (NADH dehydrogenase (ubiquinone) 39 kDa subunit): involved in, IC PMID:36622099; IDA PMID:36952377
- mt:ND3 (mitochondrial NADH-ubiquinone oxidoreductase chain 3): involved in, IC PMID:36622099; IDA PMID:36952377
- mt:ND1 (mitochondrial NADH-ubiquinone oxidoreductase chain 1): involved in, IC PMID:36622099; IDA PMID:36952377
- mt:ND4 (mitochondrial NADH-ubiquinone oxidoreductase chain 4): involved in, IC PMID:36622099; IDA PMID:36952377
- ND-B17 (NADH dehydrogenase (ubiquinone) B17 subunit): involved in, IC PMID:36622099; IDA PMID:36952377; IEA
- NdufA3 (NADH:ubiquinone oxidoreductase subunit A3): involved in, IC PMID:36622099; IDA PMID:36952377
- ND-B18 (NADH dehydrogenase (ubiquinone) B18 subunit): involved in, IC PMID:36622099; IDA PMID:36952377
- ND-B8 (NADH dehydrogenase (ubiquinone) B8 subunit): involved in, IDA PMID:36952377
- ND-B17.2 (NADH dehydrogenase (ubiquinone) B17.2 subunit): involved in, IC PMID:36622099; IDA PMID:36952377
- ND-B14.5B (NADH dehydrogenase (ubiquinone) B14.5 B subunit): involved in, IC PMID:36622099; IDA PMID:36952377; IEA
- ND-MWFE (NADH dehydrogenase (ubiquinone) MWFE subunit): involved in, IC PMID:36622099; IDA PMID:36952377
- CG40472 (uncharacterized protein): involved in, IC PMID:36622099; IDA PMID:36952377; IBA
- ND-18 (NADH dehydrogenase (ubiquinone) 18 kDa subunit): involved in, IC PMID:36622099; IDA PMID:36952377
- ND-ASHI (NADH dehydrogenase (ubiquinone) ASHI subunit): involved in, IC PMID:36622099; IDA PMID:36952377; IEA
- ND-24 (NADH dehydrogenase (ubiquinone) 24 kDa subunit): involved in, IDA PMID:36952377; IBA; ISS; IEA
- ND-23 (NADH dehydrogenase (ubiquinone) 23 kDa subunit): involved in, IC PMID:36622099; IDA PMID:36952377; IBA; IEA
- ND-42 (NADH dehydrogenase (ubiquinone) 42 kDa subunit): involved in, IC PMID:36622099; IDA PMID:36952377; IEA; ISS; 1 more
- ND-20L (NADH dehydrogenase (ubiquinone) 20 kDa subunit-like): involved in, IC
- ND-PDSW (NADH dehydrogenase (ubiquinone) PDSW subunit): involved in, IC PMID:36622099; IDA PMID:36952377
- NP15.6 (NP15.6): involved in, IC PMID:36622099; IDA PMID:36952377
- ND-75 (NADH dehydrogenase (ubiquinone) 75 kDa subunit): involved in, IC PMID:36622099; IDA PMID:36952377; IBA
- ND-B14 (NADH dehydrogenase (ubiquinone) B14 subunit): involved in, IC PMID:36622099; IDA PMID:36952377
- ND-B14.5A (NADH dehydrogenase (ubiquinone) B14.5 A subunit): involved in, IC PMID:36622099; IDA PMID:36952377; IBA
- ND-SGDH (NADH dehydrogenase (ubiquinone) SGDH subunit): involved in, IC PMID:36622099; IDA PMID:36952377
- ND-B22 (NADH dehydrogenase (ubiquinone) B22 subunit): involved in, IC PMID:36622099; IDA PMID:36952377; IEA
- mt:ND4L (mitochondrial NADH-ubiquinone oxidoreductase chain 4L): involved in, IC PMID:36622099; IDA PMID:36952377
- ND-13B (NADH dehydrogenase (ubiquinone) 13 kDa B subunit): involved in, IC PMID:36622099; IDA PMID:36952377
- ND-49 (NADH dehydrogenase (ubiquinone) 49 kDa subunit): involved in, IC PMID:36622099; IDA PMID:36952377; ISS; IBA
- ND-AGGG (NADH dehydrogenase (ubiquinone) AGGG subunit): involved in, IC PMID:36622099; IDA PMID:36952377; IBA
- ND-15 (NADH dehydrogenase (ubiquinone) 15 kDa subunit): involved in, IC PMID:36622099; IDA PMID:36952377
- ND-20 (NADH dehydrogenase (ubiquinone) 20 kDa subunit): involved in, IC PMID:36622099; IDA PMID:36952377
- ND-B14.7 (NADH dehydrogenase (ubiquinone) B14.7 subunit): involved in, IC PMID:36622099; IDA PMID:36952377; IEA
- ND-13A (NADH dehydrogenase (ubiquinone) 13 kDa A subunit): involved in, IC PMID:36622099; IDA PMID:36952377; IEA; IBA
- ND-B12 (NADH dehydrogenase (ubiquinone) B12 subunit): involved in, IC PMID:36622099; IDA PMID:36952377; IBA
- ND-51L1 (NADH dehydrogenase (ubiquinone) 51 kDa subunit-like 1): involved in, ISS; IBA; IEA
- NdufV3 (NADH:ubiquinone oxidoreductase subunit V3): involved in, IC PMID:36622099; IDA PMID:36952377
- ND-B16.6 (NADH dehydrogenase (ubiquinone) B16.6 subunit): involved in, IC PMID:36622099; IDA PMID:36952377
- ND-49L (NADH dehydrogenase (ubiquinone) 49 kDa subunit-like): involved in, IBA
- mt:ND6 (mitochondrial NADH-ubiquinone oxidoreductase chain 6): involved in, IC PMID:36622099; IDA PMID:36952377
- ND-B14.5AL (NADH dehydrogenase (ubiquinone) B14.5 A subunit-like): involved in, IBA
- ND-30 (NADH dehydrogenase (ubiquinone) 30 kDa subunit): involved in, IC PMID:36622099; IDA PMID:36952377
- ND-51L2 (NADH dehydrogenase (ubiquinone) 51 kDa subunit-like 2): involved in, ISS; IBA

Complexes and other annotated entities (1):
- Mitochondrial respiratory chain complex I: involved in, IDA PMID:36952377
